GO term: telomerase RNA stabilization
Species: Canis lupus familiaris
Database: Gene Ontology annotations
Description: Prevention of degradation of telomerase RNA (TERC) molecules.
Identifier: GO:0090669
Synonyms: TERC stabilization
Parent terms: is a RNA stabilization
Aspect: biological process
Evidence codes: IEA electronic annotation

Genes annotated directly (3):
- DHX36 (DEAH-box helicase 36): involved in, IEA
- DKC1 (dyskerin pseudouridine synthase 1): involved in, IEA
- NAF1 (nuclear assembly factor 1 ribonucleoprotein): involved in, IEA
